GO term: actomyosin contractile ring
Species: Danio rerio
Database: Gene Ontology annotations
Description: A cytoskeletal structure composed of actin filaments and myosin that forms beneath the plasma membrane of many cells, including animal cells and yeast cells, in a plane perpendicular to the axis of the spindle, i.e. the cell division plane. In animal cells, the contractile ring is located at the cleavage furrow. In budding fungal cells, e.g. mitotic S. cerevisiae cells, the contractile ring forms at the mother-bud neck before mitosis.
Identifier: GO:0005826
Synonyms: CAR; contractile actomyosin ring
Parent terms: is a contractile ring; part of cortical actin cytoskeleton; part of cell division site
Aspect: cellular component
Evidence codes: IBA biological aspect of ancestor

Genes annotated directly (3):
- anln (anillin, actin binding protein): is active in, IBA
- rtkna (rhotekin a): is active in, IBA
- rtknb (rhotekin b): is active in, IBA
